Organism: Caenorhabditis elegans
Source: WormEnrichr library GO Molecular Function GeneRIF Predicted zscore
Set type: genes predicted for the term from their co-expression with genes already linked to it

Genes (200):
sma-1, H05C05.1, lin-59, mtm-3, ubr-5, csk-1, cnk-1, ZK688.5, phka-1, dock-11, gei-8, hmp-1, apc-17, cpt-1, dlg-1, ama-1, daf-8, lin-36, daf-1, Y75B8A.6, chd-7, dpy-28, fzr-1, sel-2, scpr-1,
dys-1, mep-1, magu-1, F39C12.1, plx-2, trr-1, larp-1, sam-10, din-1, magi-1, zoo-1, unc-40, rig-4, gck-4, F54B3.1, dgk-4, syd-2, M03C11.3, mask-1, cnt-2, set-16, pqn-87, mtm-5, ubr-4, vps-11,
vps-15, snf-6, nurf-1, rhgf-3, let-363, tmem-131, tbc-9, zyg-9, src-1, pad-1, cip-2A, unc-26, ten-1, unc-34, rga-4, atm-1, eel-1, sur-2, tol-1, cdh-1, rbc-1, Y50D7A.1, M01B12.4, nhl-2, unc-44,
vab-1, Y39G10AR.11, sma-9, pis-1, chc-1, gap-3, mrck-1, hgap-2, let-711, npp-7, ppm-1.D, sax-2, F07C6.4, denn-4, plx-1, mel-11, T24B8.7, F41H10.3, hrpu-1, Y75B8A.13, fln-2, hpo-11, sptf-3, hex-3, pqn-20,
pqn-41, unc-33, lrp-2, trpp-9, ssl-1, let-526, rbc-2, lrk-1, bltp-2, fhip-1, par-3, rin-1, afd-1, taf-6.2, Y50D7A.8, hmr-1, F46H5.4, cdh-3, rga-9, ddr-2, arid-1, gldi-3, Y32H12A.8, lin-13, tcer-1,
unc-73, B0511.12, unc-71, frm-7, mel-28, atg-9, hmp-2, scc-2, coh-1, Y71G12B.13, tra-2, cbp-1, pqn-80, nlr-1, dpy-21, R04E5.8, npp-3, etr-1, scc-3, spc-1, Y79H2A.3, tub-2, lat-1, bris-1, dhhc-8,
wdfy-3, hecd-1, tln-1, attf-3, crb-1, Y71H2B.8, rpi-2, zfp-1, spk-1, mig-38, lst-6, maco-1, tftc-1, let-765, ptp-3, sdc-3, daf-2, snrp-200, unc-16, depd-5, egl-27, prp-8, sax-7, dip-2, mtm-10,
pezo-1, sfa-1, par-1, top-2, rpm-1, cdh-4, vps-50, C06B8.7, wnk-1, piki-1, zfr-1, phkb-1, unc-70, jac-1, K10C3.4, cam-1, chd-3, phkg-1, xrn-1, cmtr-1, sax-3, sup-37, fnip-2, vab-10, tsct-2

Set: protein kinase regulator activity (GO:0019887)
